# iron ion binding

Organism: Homo sapiens
Source: Harmonizome dataset GO Molecular Function Annotations 2015
Set type: molecular function

Interacting selectively and non-covalently with iron (Fe) ions. (Gene Ontology, GO_0005506)

Genes (165):
ACO2, ACP5, ADGB, ADI1, AGMO, ALKBH1, ALKBH2, ALKBH3, ALKBH8, ALOX12, ALOX12B, ALOX15, ALOX15B, ALOX5, ALOXE3, AOX1, BBOX1, CALR, CDO1, CH25H, CYC1, CYCS, CYGB, CYP11A1, CYP11B1,
CYP11B2, CYP17A1, CYP19A1, CYP1A1, CYP1A2, CYP1B1, CYP20A1, CYP21A2, CYP24A1, CYP26A1, CYP26B1, CYP26C1, CYP27A1, CYP27B1, CYP27C1, CYP2A13, CYP2A6, CYP2A7, CYP2B6, CYP2C18, CYP2C19, CYP2C8, CYP2C9, CYP2D6, CYP2E1,
CYP2F1, CYP2J2, CYP2R1, CYP2S1, CYP2U1, CYP2W1, CYP39A1, CYP3A4, CYP3A43, CYP3A5, CYP3A7, CYP46A1, CYP4A11, CYP4A22, CYP4B1, CYP4F11, CYP4F12, CYP4F2, CYP4F22, CYP4F3, CYP4F8, CYP4V2, CYP4X1, CYP4Z1, CYP51A1,
CYP7A1, CYP7B1, CYP8B1, DNAJC24, EGLN1, EGLN2, EGLN3, ETHE1, FA2H, FADS1, FADS2, FADS3, FAXDC2, FBXL5, FDX1, FECH, FTH1, FTHL17, FTL, FTMT, FTO, FXN, HAAO, HBB, HBD,
HBE1, HBG1, HBG2, HBM, HBQ1, HBZ, HEPH, HIF1AN, ISCU, JMJD6, KDM3A, KDM7A, LCN2, LTF, MB, MELTF, MIOX, MSMO1, MT-CO1, MTRR, NDOR1, NFU1, NGB, NOS1, NOS2,
NOS3, OGFOD1, OGFOD2, OGFOD3, P3H1, P3H2, P3H3, P4HA1, P4HA2, P4HA3, P4HTM, PAH, PDF, PHF2, PHF8, PLOD1, PLOD2, PLOD3, POR, PPEF1, PPEF2, PTGIS, RIOX1, SC5D, SCD,
SCD5, SLC11A2, SNCA, TBXAS1, TET1, TET2, TF, TH, TMLHE, TPH1, TPH2, TYW1, TYW1B, TYW5, XDH

Link: http://amigo.geneontology.org/amigo/term/GO:0005506
